microRNA set: left lung morphogenesis (GO:0060460)
Species: Mus musculus
Database: miEAA, GO Annotations indirect mature

microRNAs (4):
mmu-miR-466f-3p, mmu-miR-669m-3p, mmu-miR-466n-3p, mmu-miR-467f
